Organism: Homo sapiens
Source: Orphanet rare diseases and associated genes

Associated genes (1):
- ACOX1: disease-causing germline mutation(s), PMID:22508517

Disease: Peroxisomal acyl-CoA oxidase deficiency
Peroxisomal acyl-CoA oxidase deficiency is a rare neurodegenerative disorder that belongs to the group of inherited peroxisomal disorders and is characterized by hypotonia and seizures in the neonatal period and neurological regression in early infancy.
Identifier: ORPHA:2971
Parent terms: is a Peroxisomal beta-oxidation disorder; is a Neurometabolic disease; is a Peroxisomal disease with epilepsy; is a Rare syndromic intellectual disability without multiple congenital anomalies/dysmorphic syndrome
